# Schimke immuno-osseous dysplasia

Organism: Xenopus tropicalis
Source: Alliance of Genome Resources disease annotations
Evidence codes: IEA electronic annotation

A spondyloepiphyseal dysplasia characterized by short stature with hyperpigmented macules, unusual facies, proteinuria with progressive renal failure, lymphopenia with recurrent infections, and cerebral ischaemia. It has material basis in mutations in the SMARCAL1 gene.

Associated genes (1):
- smarcal1 (SNF2 related chromatin remodeling annealing helicase 1): implicated via orthology, IEA based on Marcal1 (Dme), SMARCAL1 (Hsa), Smarcal1 (Mmu), smrc-1 (Cel)

Identifier: DOID:0060490
Synonyms: immunoosseous dysplasia Schimke type; Schimke immunoosseous dysplasia; Schimke syndrome; SIOD; SMARCAL1-RELATED DISORDER; spondyloepiphyseal dysplasia - nephrotic syndrome
Parent terms: is a autosomal recessive disease; is a spondyloepimetaphyseal dysplasia; is a nephrotic syndrome; is a arteriosclerosis; is a primary immunodeficiency disease; is a pulmonary embolism
